Organism: Rattus norvegicus
Source: miEAA, GO Annotations mature

microRNAs (1):
rno-miR-26b-5p

microRNA set: positive regulation of apoptotic signaling pathway (GO:2001235)
